Organism: Dictyostelium discoideum
Source: Gene Ontology annotations
Aspect: biological process
Evidence codes: IBA biological aspect of ancestor; IEA electronic annotation

Genes annotated directly (2):
- pmmB (phosphomannomutase B): involved in, IBA
- pmmA (hypothetical protein): involved in, IBA

Genes annotated directly: involved in, IEA (7):
manA, manB, manC, manD, manE, manF, manG

GO term: mannose metabolic process
The chemical reactions and pathways involving mannose, the aldohexose manno-hexose, the C-2 epimer of glucose. The D-(+)-form is widely distributed in mannans and hemicelluloses and is of major importance in the core oligosaccharide of N-linked oligosaccharides of glycoproteins.
Identifier: GO:0006013
Synonyms: mannose metabolism
Parent terms: is a hexose metabolic process
